membrane to membrane docking
Homo sapiens, miEAA, miRPathDB GO Biological process mature

microRNAs (3):
- hsa-miR-126-3p
- hsa-miR-146a-5p
- hsa-miR-2467-5p
